hsa-miR-4681
Homo sapiens, Harmonizome dataset TargetScan Predicted Nonconserved microRNA Targets

Link: http://www.targetscan.org/cgi-bin/targetscan/vert_70/targetscan.cgi?mirg=hsa-miR-4681
Set type: microRNA
Association: target gene-microRNA associations predicted using nonconserved miRNA seed sequences
Measurement: association by computational motif search

Genes (76):
ITM2B, CD80, RANBP2, JPH2, SCG3, SFRP1, TFDP3, RNASE6, MYADM, SNRPB, PWWP3B, SLC39A6, EPB41L4B, GLOD4, TFDP1, KRT6B, CDC20B, TRIM32, ESR1, NSFL1C, ZNF540, PRDM12, TCIM, TAOK2, PAK4,
ZSCAN23, H2BW2, TP53RK, CREBZF, CDHR5, RADIL, CLASRP, CFAP44, DLGAP1, BORA, MIER1, WDR45B, ANKRD36B, DRP2, GABBR1, SCRN1, TNPO1, WDR82, ZNF396, DHODH, RHOA, ABCC6, BAIAP2, RPP14, CHD1,
ORMDL1, FRS2, CLDN16, CDKL3, SLC25A14, ARCN1, ZDHHC4, SUSD1, IGSF22, C10orf53, MFN1, LOC100507462, ZNF169, KCNG3, SULT2A1, DUSP28, BMS1, PTEN, DCLK3, RUSC1, HS3ST3A1, KCTD18, CLIP2, GPA33, NELL1,
IGF2BP1
